Transcription factor: XPA (XPA, DNA damage recognition and repair factor)
Species: Homo sapiens
Database: ChEA3 tissue library, upper GI
Content: genes co-expressed with the factor in samples of this tissue

Co-expressed genes (300):
AKAP9 DRC3 KATNBL1P6 ZBBX TMEM190 AC026348.1 LDLRAD1 TMEM174 RSPH10B LRRIQ1 AADAC CIB4 DNAAF1 RP11-569D9.5 CFAP91 HSPE1P25 NPM1P52 RP11-21M7.2 ADGB RP11-481N16.1 CAPS FXYD3 DNAH10 RP11-175P19.2 PSENEN
ZNF859P EFHC1 AGR3 BEST4 LRRC71 DNAH7 DNAI1 PPEF1 NEK5 CD164L2 HYDIN TMEM231 CIMIP1 DYNC2H1 RPL19P18 RGS22 ARMC3 PDCL3P4 CCDC17 PTRH1 ANKRD66 ERLN CDHR3 LRRC10B DLEC1
RP11-175B9.2 RPSAP9 HMGN3 ASXL2 DNAH9 DPY30 CDHR4 LRRC23 RPL21P132 KIF27 CFAP210 DTHD1 ZCCHC10 NME5 CFAP47 BBOF1 PRSS30P RP11-229A12.2 DRC12 RP11-340E6.1 RP1 EPB41L4B STYXL2 TMEM59 CCDC78
ANKUB1 POU4F1 CFAP44 RFX2 SPAG6 CIMAP1B CIMIP2A RPL29P2 CES1 MAT1A CFAP100 CCDC61 TTC23L PABPC1P8 PABPC1P7 PAPOLB RP11-820I16.2 MAP9 DNAJC19P1 MAPK15 CHORDC2P AC073069.2 SNTN SLC16A6P1 RP11-1281K21.1
CFAP96 RP11-241F15.7 CFAP70 CAPSL C11orf16 IFT38 GAS2L2 CFAP43 DEUP1 AL928654.7 KNOP1P4 PTMAP1 AK9 UBXN10 CLXN SPATA6 ZPR1P1 ACD USP50 DNAI4 UBAC1 RSPH1 PXYLP1 RPS23P10 DYNC2I1
SLC7A2 CIMAP3 DNAH12 ODF2L MOK RFX3 AK7 MS4A8 DIO1 SON SH3GL3 NTAN1P2 MSTO2P DYNLRB2 HMGB1P21 RP11-333E13.4 SLC27A2 RP11-318G8.2 RP11-638I8.1 CEP126 TMEM232 RPL9P18 FMO6P ANKDD1B RSPH9
FANK1 TBX21 CLN8 CMTM7 LPAR3 PAQR3 NME7 ECT2L CFAP57 ANKK1 GET1 OTUD1 CCDC170 PLAC8 TTC21A WEE2 RPS10P2 CMTM2 SELPLG RGPD2 SRSF4 KIAA0319 TMEM151B SEC14L1P1 ALG1L1P
VWA3A C2CD2L HOGA1 SNRPCP9 CST6 ATP5MJ ZKSCAN1 OR10AE1P TOGARAM2 TSNAXIP1 CFAP73 ERICH3 CFAP276 POLR2I LOC102723475 CTD-2272G21.2 RP11-75L1.2 DZIP3 TTC34 SULT4A1 IL11 SPMIP6 CFAP221 ATP6V0C BSCL2
CATSPER2 CLDN10 DRC9 PIERCE2 MORN5 ODAD2 CFAP65 DYNLT5 RPSAP6 ABRA TMEM178A NEK10 ZMYND8 DNAH6 SCCPDH ENPP5 CRIP1 RP11-444E17.6 SERF2 GOLGA6L7 CALCB DRD2 NPHP1 RP13-395E19.4 DRC7
ARHGEF7 MIS18BP1 TIPE1 CFAP206 ANTKMT RNASE4 GABRR3 SRSF10P1 DYNLT1 IFT57 ZNRD2 SPACA9 TMEM138 HNF1B SMIM22 FAM47E KIF19 CFAP126 MRPS33 ST8SIA3 PRDX6 CCDC181 DRC2 RPL21P43 HSPA1L
RPS4XP8 PITHD1 HRK TMEM116 STYK1 DRC11 SOX2 ATP5IF1 C19orf18 CFAP157 ADGRG4 SUB1 FAM216B NDUFB5 TSGA10 LRRC39 RP13-198D9.4 ZBED5 FAM86JP HSP90AB4P POU2F3 CCDC33 KLRC1 RP11-10F11.4 CFAP52
ARL6IP5 HS3ST6 TNNI3 DNAJC16 RP11-329N22.2 SAPCD1 GOLGA8H ARL9 CIB1 MROH7 TMC3 NDUFB11 ZNF204P CCR6 EFCAB6 EIF1AX CRTC1 C8orf76 RAB36 POMP GPR37L1 MRPL33 LAMTOR5 RP11-386I23.1 RP11-1415C14.4
